# MP_DECREASED_INTERLEUKIN_21_SECRETION

Organism: Mus musculus
Source: MSigDB 2026.2.Mm, Mammalian Phenotype Ontology

reduction in the production or release of a pleiotropic cytokine that regulates immunoglobulin production, plasma cell and Th17 T cell differentiation, CD8+ T cell expansion, and inhibits antigen presentation by dendritic cells

Members (5):
- Batf (basic leucine zipper transcription factor, ATF-like)
- Sh2d1a (SH2 domain containing 1A)
- Il21r (interleukin 21 receptor)
- Icos (inducible T cell co-stimulator)
- Cd84 (CD84 antigen)

Exact source: MP:0009058
